GO term: alkylbase DNA N-glycosylase activity
Species: Candida tropicalis MYA-3404
Database: Gene Ontology annotations
Description: Catalysis of the reaction: DNA with alkylated base + H2O = DNA with abasic site + alkylated base. This reaction is the hydrolysis of DNA by cleavage of the N-C1' glycosidic bond between the target damaged DNA base and the deoxyribose sugar to remove an alkylated base, leaving an apyrimidinic or apurinic site.
Identifier: GO:0003905
Synonyms: alkylbase DNA glycosidase activity; DNA-3-methyladenine glycosidase II activity
Parent terms: is a DNA N-glycosylase activity
Aspect: molecular function
Evidence codes: IEA electronic annotation

Genes annotated directly (1):
- CTRG_01837 (DNA-3-methyladenine glycosylase II): enables, IEA
